Organism: Homo sapiens
Source: Harmonizome dataset GO Biological Process Annotations 2025
Set type: biological process
Association: gene-biological process associations from curated gene annotations
Measurement: association by literature curation

Genes (15):
CHEK2 EME1 EME2 FANCD2 GDNF HUS1 HUS1B MDC1 MRE11 MUS81 NEK11 RAD17 RAD9A RAD9B TIPIN

Gene list: mitotic intra-S DNA damage checkpoint signaling
Link: http://amigo.geneontology.org/amigo/term/GO:0031573
